Organism: Homo sapiens
Source: ChEA3 tissue library, skin
Content: genes co-expressed with the factor in samples of this tissue

Co-expressed genes (300):
EHD3, ADAM12, CH17-184J24.1, RAB13, ADAMTS14, AC068657.2, AC012493.1, CD248, IFI27L2, GNB5, TIPIN, MTND3P25, CD99, NRM, STRADA, HMGB3P20, PARVA, ARSK, RP4-657E11.10, PRRX1, SOCS5P3, NID2, CREB3L1, TPM4, RAB11FIP2,
MGAT2, TP53I11, MMP2, ST7L, RPL26L1, AC090094.1, RPL5P18, MED10, MTCYBP19, RPL29P33, RP11-586D5.3, SLC25A15, RAI14, DZIP1, ANTXR1, RAB23, LOXL1, DAB2, SEPTIN11, PDGFRA, SH3BP4, IL1R1, GRIA3, C12orf75, SATB2,
TMEM119, KRT18P24, CDH11, MROH7-TTC4, AC098614.1, NUMBL, FNDC3B, CALU, CALD1, MAP1A, BACE1, INKA2, FBLN5, ITGB1P1, RTF1, AC013470.8, OLFML2B, RPS26P3, MTCO2P22, MXRA5, ANGPTL2, SYCE1, DAP3P2, POGLUT3, AC022210.2,
RSU1, APIP, RP11-529J17.3, HEG1, PCOLCE, MXRA8, PDGFRB, AMD1P2, STK32C, MT2P1, RP11-820K3.3, SEC13, TRAM2, RPS26P56, EMC7, RP4-604A21.1, EFEMP2, ADAMTS2, RP11-849F2.10, LTBP2, FBXL7, CLMP, NEUROD2, COL6A1, E2F3P2,
MTND4P6, AC092933.4, DRAM1, MICAL2, COL6A3, APOBEC3D, PIAS3, VEPH1, TPST2, TMEM109, FAP, GPX8, PIGT, RGMB, LARP6, LDHBP1, JCAD, MTCO1P6, CLIP3, SEC24D, LRRC32, CYB5R3, MXRA7, EEF1A1P31, ADGRA2,
MRPS31P2, TGFB1I1, ZCCHC24, VSTM4, TWIST2, NID1, SPOCK1, SGCB, LOX, GDNF, RPS8P3, BGN, NRP1, CCDC92, EHD2, C3AR1, SYNJ2, MRGPRF, GLIPR1, SLC2A10, CCBE1, MRPS18C, RECK, TBL2, UBE2Q1,
BMPER, RP11-359P18.2, MYADM, AC000041.8, RP11-344N17.2, GLIS2, GOLGA5, PHF11, PWP1, CERCAM, CNTNAP1, OR6K1P, PSMD10P2, ECE1, AC006509.7, COLEC12, PALLD, SEPTIN10P1, RP11-454L9.2, P2RX6, RP11-420J11.1, RP3-476K8.4, SSC5D, GAPDHP66, FMO9P,
DDR2, RPSAP26, LGALS1, GALNT10, LIMS1, MTCO1P15, USP29, DNAAF8, CXCL12, THY1, PLIN3, BAG2, NRBF2P4, MSRB3, COL1A1, OLFML3, DENND6B, HMGB1P46, COL6A2, Z97634.3, DNAJC8, IGFBP4, ARSJ, FBN1, SNRPEP7,
AC108059.2, ADAMTS12, AC129778.2, MME, EFCAB14P1, RP9P, RP11-568G11.5, TTC28, RPS7P4, PALM2AKAP2, VASN, IPO4, AEBP1, LRRC15, MFAP4, ENG, CKAP4, TWIST1, AKR1B1P6, HMGN2P23, RTL8C, AADAT, LRRC37A7P, RP3-347M6.2, ZEB1,
KANK2, INGX, RPS7P14, KCNK2, NFASC, RP11-283C24.2, RPS15AP38, ANXA5, CSF1, RCN1, MAPK3, AC013399.3, AC090286.2, CCN4, COL12A1, DMBX1, ALDH1L2, BDKRB1, BOLA1, PCDHGB7, RCN3, RSPO3, GPR26, FKBP9, FERMT2,
LL22NC03-80A10.6, ARSB, ECEL1P2, GNL2P1, CLEC1A, SYNC, RPL12P41, POFUT2, PXDN, MASP1, EEA1, RP11-136C24.1, GREM1, TFF2, ZYX, SRR, AC013262.1, SETP3, LPAR1, IL6ST, PLA2G10, TULP3, GUCY1B1, LAMA4, FAM114A1,
UROD, SNAI2, RFX1, CDHR4, CXXC5, AC013461.1, PACRG, NAV1, CCDC159, FN1, PODN, PLOD1, DNLZ, TRBJ2-2P, RP11-74B21.1, RP11-196I18.3, SLC22A4, MRC2, CAPZB, COL20A1, C11orf24, FSTL1, THBS1, RP11-377K22.2, PDZRN3

Transcription factor: TSHZ3 (teashirt zinc finger homeobox 3)
